Organism: Homo sapiens
Source: Probes & Drugs

Targets (10):
- CYP1A2 (cytochrome P450 family 1 subfamily A member 2): biochemical pActivity 4.4
- CYP2D6 (cytochrome P450 family 2 subfamily D member 6 (gene/pseudogene)): biochemical pActivity 5.3
- HTR1D (5-hydroxytryptamine receptor 1D): biochemical pActivity 6.16
- MAPT (microtubule associated protein tau): biochemical pActivity 4.65
- ALDH1A1 (aldehyde dehydrogenase 1 family member A1): biochemical pActivity 4.41
- CYP3A4 (cytochrome P450 family 3 subfamily A member 4): biochemical pActivity 5.9
- HTR1A (5-hydroxytryptamine receptor 1A): biochemical pActivity 6.08
- CYP2C19 (cytochrome P450 family 2 subfamily C member 19): biochemical pActivity 4.5
- ALOX15 (arachidonate 15-lipoxygenase): biochemical pActivity 4.8
- HTR1B (5-hydroxytryptamine receptor 1B): antagonist; biochemical pActivity 7.45

Compound: GR-55562
